CARDIAC ARREST
Homo sapiens, Enrichr library ClinVar 2025

Set type: genes associated with a disease
Resource: https://www.ncbi.nlm.nih.gov/clinvar/

Genes (13):
AKAP9, ANK2, CACNA2D1, CACNB2, DSC3, DSG2, DSPP, KCNJ8, MYH6, NEBL, PLN, SCN5A, TRPM4
